Organism: Gallus gallus
Source: Gene Ontology annotations
Aspect: biological process
Evidence codes: IEA electronic annotation

Genes annotated directly: involved in, IEA (27):
A0A8V0ZEE5 A0A8V0XAE5 A0A8V0Y859 LOC107055329 A0A8V0XFW7 A0A8V0XJX9 LOC112530621 A0A8V0YEU5 A0A8V0ZU19 A0A8V0YA35 A0A8V0X7N8 LOC107050476 LOC112531814 A0A8V0X900 A0A8V0YJ53 A0A8V0XMG4 A0A8V0X993 LOC112531412 A0A8V0XX66 LOC112532140 A0A8V0WZG5 LOC107052288 A0A8V0ZY20 A0A8V0XP52 A0A8V0Y8A7
A0A8V0Y6A7 A0A8V0YP80

Further genes annotated to more specific terms (73):
CAV2 RAB43 DDX6 NPC1 HSP90AB1 DAG1 VPS4A CHMP5 LRRC15 ZNF639 ITGB3 PIKFYVE RAB7A CHMP1B SLC20A2 MVB12A VPS4B SIVA1 USP6NL EIF3G NRP1 PLSCR1 TPCN2 CHMP2A JUN
SLC7A1 XPR1 PTBP1 BICD1 CCNT2 CSDE1 LRP4 MYH10 VPS37C GPR15 LRSAM1 CHMP4C GRK2 ITGAV SMPD1 FURIN EIF3A PCBP2 CATSPER4 KPNA2 LRP1 NECTIN1 HYAL2 EIF3F CTSB
CHMP2B EIF3B TBC1D20 CHMP7 CD81 INSR SSB MVB12B AVPR1B DDB1 NECTIN3 CAV1 AXL CHMP3 PCSK5 EIF3D EPS15 CD4 VPS37B EIF2D MYH9 AGTR1 GAS6

GO term: viral process
A multi-organism process in which a virus is a participant. The other participant is the host. Includes infection of a host cell, replication of the viral genome, and assembly of progeny virus particles. In some cases the viral genetic material may integrate into the host genome and only subsequently, under particular circumstances, 'complete' its life cycle.
Identifier: GO:0016032
Synonyms: virus process
Parent terms: is a biological_process
Child terms with annotated genes: viral latency (1); latent virus replication (1); release from viral latency (1); viral life cycle (64); virion assembly (21); viral genome packaging (1); virus maturation (2); viral release from host cell (13); viral genome replication (3); viral gene expression (11); viral translation (10); viral transcription (1); membrane fusion involved in viral entry into host cell (1); viral budding (14); transport of virus (1); IRES-dependent viral translational initiation (9); viral translational termination-reinitiation (4)
